# ESRRG (estrogen related receptor gamma)

Organism: Homo sapiens
Source: TFLink, small-scale evidence

Targets (1):
- NR0B1 (nuclear receptor subfamily 0 group B member 1): inferred by curator [TRRUST]; PMID 16314306, 29087512
